Organism: Rattus norvegicus
Source: Gene Ontology annotations
Aspect: biological process
Evidence codes: EXP inferred from experiment; IBA biological aspect of ancestor; IDA direct assay; IEA electronic annotation; IEP expression pattern; IMP mutant phenotype; ISO sequence orthology; ISS sequence or structural similarity; NAS non-traceable author statement

Genes annotated directly (35):
- Ache (acetylcholinesterase): involved in, IMP PMID:12799140
- Adgrf1 (adhesion G protein-coupled receptor F1): acts upstream of or within, ISO | involved in, IBA
- Adgrl3 (adhesion G protein-coupled receptor L3): involved in, ISS; IBA; ISO
- Agrn (agrin): involved in, IMP PMID:12486121
- Cadm1 (cell adhesion molecule 1): acts upstream of or within, ISO | involved in, ISO
- Cdh1 (cadherin 1): involved in, IMP PMID:12123610; IBA; IEA
- Cdh2 (cadherin 2): involved in, IMP PMID:12125071; IBA; IEA
- Cdh9 (cadherin 9): involved in, IMP (occurs in Ammon's horn) PMID:21867881; ISO
- Dag1 (dystroglycan 1): involved in, IEA; ISO
- Dbnl (drebrin-like): involved in, ISS; IEA; ISO
- Drd1 (dopamine receptor D1): involved in, IEP PMID:10051231
- Drd2 (dopamine receptor D2): involved in, IEP PMID:10051231
- Dscam (DS cell adhesion molecule): involved in, ISS
- Erc2 (ELKS/RAB6-interacting/CAST family member 2): involved in, NAS PMID:12163476
- Farp1 (FERM, ARH/RhoGEF and pleckstrin domain protein 1): involved in, IMP PMID:23209303
- Flrt3 (fibronectin leucine rich transmembrane protein 3): involved in, ISS; IEA; ISO
- Glra2 (glycine receptor, alpha 2): involved in, IEP PMID:1645300
- Gphn (gephyrin): involved in, IEP PMID:9130666
- Gpm6a (glycoprotein m6a): involved in, IDA PMID:19737934
- Kirrel3 (kirre like nephrin family adhesion molecule 3): involved in, IBA; ISO
- Map1b (microtubule-associated protein 1B): involved in, IEP PMID:17151949
- Nlgn1 (neuroligin 1): involved in, IDA PMID:15797875; NAS PMID:16242404; IMP PMID:37865312; ISS; 1 more
- Nlgn2 (neuroligin 2): involved in, IDA PMID:15797875; IMP PMID:37865312
- Nlgn3 (neuroligin 3): involved in, IDA PMID:15797875; ISO
- Nrxn1 (neurexin 1): acts upstream of or within, ISO | involved in, ISS; IEA; ISO
- Nrxn2 (neurexin 2): acts upstream of or within, ISO | involved in, ISS; IEA
- Nrxn3 (neurexin 3): acts upstream of or within, ISO | involved in, IEA
- Plxnd1 (plexin D1): involved in, IBA; IEA; ISO
- Rab29 (RAB29, member RAS oncogene family): involved in, IEA; ISO
- Sdk2 (sidekick cell adhesion molecule 2): involved in, IBA; IEA; ISO
- Shank2 (SH3 and multiple ankyrin repeat domains 2): involved in, ISS; ISO
- Shank3 (SH3 and multiple ankyrin repeat domains 3): involved in, ISS; ISO
- Slitrk1 (SLIT and NTRK-like family, member 1): involved in, IEA; ISO
- Traf6 (TNF receptor associated factor 6): involved in, EXP (occurs in glutamatergic synapse; occurs in hippocampal formation) PMID:33363141; IDA (occurs in glutamatergic synapse; occurs in hippocampal formation) PMID:33363141; IMP (occurs in glutamatergic synapse; occurs in hippocampal formation) PMID:33363141
- Zdhhc2 (zDHHC palmitoyltransferase 2): involved in, IBA; IEA; ISO

Genes annotated directly: involved in, IEA (6):
Cdh13, Cdh15, Cdh3, Dsc1, Dsc2, Dsc3

Genes annotated directly: acts upstream of or within, ISO (14):
Gnpat, Myo6, Cacna1a, Grm6, Caprin1, Elfn1, Mecp2, Slc25a46, Pdgfb, Cdk5, Nrg1, Clstn3, Gja10, Slitrk6

Genes annotated directly: involved in, IBA (7):
- Plxna2 (plexin A2)
- Plxna3 (plexin A3)
- Plxna4 (plexin A4)
- Plxnb1 (plexin B1)
- Plxnb2 (plexin B2)
- Plxnb3 (plexin B3)
- Sdk1 (sidekick cell adhesion molecule 1)

Genes annotated directly: involved in, ISO (9):
Add2, Akap5, Bdnf, Egflam, Erbb4, Gria1, Mapt, Nrg3, Pten

Complexes and other annotated entities (2):
- NLGN1(+SSA+SSB) - NRXN1-beta(-SS4) complex: involved in, NAS PMID:16242404
- NLGN1(-SSA-SSB) - NRXN1-beta(-SS4) complex: involved in, NAS PMID:16242404

Further genes annotated to more specific terms (58):
- Adgrl2 (adhesion G protein-coupled receptor L2)
- App (amyloid beta precursor protein)
- Bsn (bassoon (presynaptic cytomatrix protein))
- C1ql2 (complement C1q like 2)
- C1ql3 (complement C1q like 3)
- Cbln4 (cerebellin 4 precursor)
- Clstn2 (calsyntenin 2)
- Cntn5 (contactin 5)
- Cntnap2 (contactin associated protein 2)
- Crk (CRK proto-oncogene, adaptor protein)
- Crkl (CRK like proto-oncogene, adaptor protein)
- Csmd2 (CUB and Sushi multiple domains 2)
- Dock7 (dedicator of cytokinesis 7)
- Dvl1 (dishevelled segment polarity protein 1)
- Efhc2 (EF-hand domain containing 2)
- Efnb1 (ephrin B1)
- Efnb2 (ephrin B2)
- Ephb2 (Eph receptor B2)
- Fbxo45 (F-box protein 45)
- Fgf13 (fibroblast growth factor 13)
- Fzd5 (frizzled class receptor 5)
- Gabra1 (gamma-aminobutyric acid type A receptor subunit alpha 1)
- Gabra2 (gamma-aminobutyric acid type A receptor subunit alpha 2)
- Gabra3 (gamma-aminobutyric acid type A receptor subunit alpha 3)
- Gabra4 (gamma-aminobutyric acid type A receptor subunit alpha 4)
- Gabra5 (gamma-aminobutyric acid type A receptor subunit alpha 5)
- Gabra6 (gamma-aminobutyric acid type A receptor subunit alpha6)
- Gabrb2 (gamma-aminobutyric acid type A receptor subunit beta 2)
- Gabrb3 (gamma-aminobutyric acid type A receptor subunit beta 3)
- Gabre (gamma-aminobutyric acid type A receptor subunit epsilon)
- Gabrg1 (gamma-aminobutyric acid type A receptor subunit gamma 1)
- Gabrg2 (gamma-aminobutyric acid type A receptor subunit gamma 2)
- Gabrg3 (gamma-aminobutyric acid type A receptor subunit gamma 3)
- Grid2 (glutamate ionotropic receptor delta type subunit 2)
- Hapln4 (hyaluronan and proteoglycan link protein 4)
- Il1rapl1 (interleukin 1 receptor accessory protein-like 1)
- Kcnj8 (potassium inwardly-rectifying channel, subfamily J, member 8)
- Large1 (LARGE xylosyl- and glucuronyltransferase 1)
- Lgi2 (leucine-rich repeat LGI family, member 2)
- Lrit3 (leucine-rich repeat, Ig-like and transmembrane domains 3)
- Lrp4 (LDL receptor related protein 4)
- Lrrc4 (leucine rich repeat containing 4)
- Magi2 (membrane associated guanylate kinase, WW and PDZ domain containing 2)
- Mdga1 (MAM domain containing glycosylphosphatidylinositol anchor 1)
- Npas4 (neuronal PAS domain protein 4)
- Nptn (neuroplastin)
- Nptx1 (neuronal pentraxin 1)
- Ntng2 (netrin G2)
- Ntrk3 (neurotrophic receptor tyrosine kinase 3)
- Pcdh17 (protocadherin 17)
- Pclo (piccolo (presynaptic cytomatrix protein))
- Ptprd (protein tyrosine phosphatase, receptor type, D)
- Ptprs (protein tyrosine phosphatase, receptor type, S)
- Reln (reelin)
- Sdcbp (syndecan binding protein)
- Slitrk3 (SLIT and NTRK-like family, member 3)
- Srgap2 (SLIT-ROBO Rho GTPase activating protein 2)
- Zdhhc12 (zDHHC palmitoyltransferase 12)

GO term: synapse assembly
The aggregation, arrangement and bonding together of a set of components to form a synapse. This process ends when the synapse is mature (functional).
Identifier: GO:0007416
Synonyms: synapse biogenesis; synaptogenesis
Parent terms: is a cell junction assembly; is a synapse organization; part of nervous system development
Child terms with annotated genes: synaptic assembly at neuromuscular junction (6); synapse assembly involved in innervation (2); presynapse assembly (20); postsynapse assembly (24); excitatory synapse assembly (24); inhibitory synapse assembly (25)
